# negative regulation of potassium ion transport

Organism: Homo sapiens
Source: miEAA, miRPathDB GO Biological process mature

microRNAs (5):
hsa-miR-4791, hsa-miR-199a-5p, hsa-miR-200c-3p, hsa-miR-3201, hsa-miR-203a-3p
